GO term: mesenchymal stem cell maintenance involved in metanephric nephron morphogenesis
Species: Mus musculus
Database: Gene Ontology annotations
Description: The process in which an organism retains a population of mesenchymal stem cells that contributes to the shaping of a nephron in the metanephros. A mesenchymal stem cell is a cell that retains the ability to divide and proliferate throughout life to provide progenitor cells that can differentiate into specialized mesenchymal cells.
Identifier: GO:0072309
Parent terms: is a mesenchymal stem cell maintenance involved in nephron morphogenesis; part of metanephric nephron morphogenesis
Aspect: biological process
Evidence codes: IMP mutant phenotype

Genes annotated directly (1):
- Sall1 (spalt like transcription factor 1): acts upstream of or within, IMP (occurs in nephrogenic zone) PMID:24550112
